Relations of Homo sapiens REV1 in MSigDB transcription factor motif sets, through Pathway Commons

REV1 has its expression controlled by ARNT; HIF1A; MYC; PBX1; SP1.